microRNA set: positive regulation of methylation-dependent chromatin silencing
Species: Homo sapiens
Database: miEAA, miRPathDB GO Biological process mature

microRNAs (3):
hsa-miR-1260b hsa-miR-152-3p hsa-miR-29a-3p
